Organism: Homo sapiens
Source: ChEA3, ENCODE ChIP-seq library
Content: genes bound by the factor in one ENCODE ChIP-seq experiment

Putative targets (1487):
TIMM23, ZNF277, TAMM41, SEC22B, NOP2, COMMD4, UGT2B4, FANCD2, DRAM1, FARSA, PIH1D1, WARS1, ZNF74, TEKT4P2, POLR3C, E2F8, RNF103, LMBR1L, ADPRS, MOSPD3, NDC80, LINC00115, ANKFY1, PSMD5, SAP30BP,
GTF2H2B, DHRS13, MAPT, FBXL13, LDHD, TMF1, TMEM45A, RBM8A, PSMA3-AS1, CD2AP, RSRC2, NOL12, TSLIG3B, SSR1, CCDC163, NID1, RPL22L1, NUSAP1, KIF20A, BUB1B, MBD4, CIP2A, PDCD11, ZNF878, PNKP,
EIF3K, ZNHIT2, NAGPA, GCA, EME2, DNTTIP2, YTHDF2, TMX3, PEX14, POLR2J, DRC4, MRPS12, ABCA11P, UBLCP1, CDKN3, IFT70B, SHQ1, COA4, HPS1, NR0B2, RPL37, RPS19BP1, SEC62, ZSCAN21, ZNF789,
RPL10, NSL1, TMX1, NUBPL, HNRNPH2, SMU1, PDIA6, TIAL1, RPL34, RNF216P1, ZNF235, SOAT1, ASAH2B, PTPN11, EXOSC3, SEC63, NUDT1, CCDC167, RACGAP1, PPP2CB, HP1BP3, SNX13, RILP, NHSL1, PEX12,
NRDC, LINC00240, CELSR3, STEAP1, TOMM22, FBXO36, ANKMY2, TXNDC17, EVA1B, FRK, POC1B-GALNT4, GK5, FADD, PRRC2C, FBXW11, ZNF620, UBL5, ZNF280C, RAD21, EEF1AKMT2, PPP6C, RNF121, VPS72, H2BC8, CDKAL1,
CEP152, COX4I1, PFDN5, MFSD1, MED1, MAK, NDUFB6, TBC1D22A, COPS7B, CPSF7, JRK, RPS27L, NSUN5, STOML1, RAF1, ALG14, NUP188, FRA10AC1, EIF3D, DAD1, LCA5, NUDT17, ACOT8, UBXN2A, MTAP,
DHDDS, UROD, HIF1A, WDHD1, CDK7, PDZD9, RBMX, SLC37A4, SNAR-A6, POP5, RPS27, UQCRB, TEP1, PLOD2, SAFB2, SNAR-A12, MGST3, SF3A3, WFDC3, GRPEL1, TRAM2, DDX39A, PIGM, DDX23, MYLIP,
ELOVL5, SLC25A11, POLR3GL, ZNF91, CDC42SE1, PSMB6, POLR1C, POLR1F, SNHG6, RNF41, MCAT, CDC20, CEP97, DNAJC28, CACYBP, ZNF410, RAD51C, MIEF1, MIR658, CILK1, COPS9, ZNF589, SNAPC5, PSMG3, DNAJC24,
DYNLT1, OTUD6B, RSBN1, NECAP1, CDK1, MED4, KIF11, POM121C, TMEM208, JADE1, QDPR, MTX3, DZANK1, RAD18, ENDOV, ABRAXAS2, PGBD1, ACAT1, RNF11, CGGBP1, AKAP8, ERI2, ZNF271P, SPRYD4, RARS2,
TMEM167A, THAP10, ANAPC10, PQBP1, FOS, JAK2, SNORA57, SCRN2, DDA1, HDAC2, EPRS1, MAPKBP1, UIMC1, PPP1R8, BMS1P4, RIOK1, NUP205, ING4, BCL2L2, SF3B3, EBPL, AKAP10, TBCD, ZNF394, EEPD1,
CNTROB, ERV3-1, ACER2, NAT10, CPSF1, SELENOT, ATP1A1, PTTG1, INO80B-WBP1, TDG, RPL36A, SMG5, THUMPD3, MEF2A, DARS2, RBPJ, ZNF7, SNHG11, HELB, PAK4, KLHL28, KIN, RAB40C, CEBPA, SLC36A1,
NKAP, AGBL2, MRPL47, GATAD1, NUCLEOLIN, ADH4, TMED10, ATP5F1C, RNASEK, PSPH, HUS1, TAF11, TBC1D15, EFCAB7, RPUSD3, PMS2, MTA2, WASHC2EP, MPHOSPH6, AKR1B1, GPCPD1, PIH1D2, VTI1A, PNP, MNAT1,
CHURC1, ARV1, ZFR, SOX9, CCDC150, SAAL1, ERICH6, NUP214, DNMT3A, PMS2P3, RNFT1, TMT1B, NDUFB10, G2E3, TIPARP, NCKIPSD, PHOSPHO2, TMEM41B, PRKAB2, CPB2, MED8, RPL32, MINK1, NPSR1-AS1, ADSS2,
LINC00921, SNRPF, GINS1, KCTD21, CRLF3, INVS, CHCHD1, RBM28, GTF2B, ALDOC, NUP85, NUF2, CPS1, SEC22A, GSR, RNU11, DHX15, RPAP3, DCAF16, LYSMD1, TFB2M, DDX17, HNRNPA3, NR2C1, CCT3,
TUBGCP6, ORC3, GLO1, CCAR2, EED, IGHMBP2, C8A, TIMM10B, WASHC2A, SREK1IP1, CNP, POLR3H, CDC5L, MRE11, CCDC68, SPG11, LSG1, ERLIN2, ZNF627, TRUB1, EXOSC1, FAM47E-STBD1, DRG2, COG2, CHD2,
STX17, RPL7A, HEATR1, PTRH2, DCK, TCEA1, LIN7C, RPL29, SDC2, NUDT22, ANKRD13C, SPTLC1, TMEM184A, SLC5A9, MIMS1, TMEM106C, KIF15, PTPN18, COX7C, PSMD6, RALA, SEC13, DCP1B, UBE4A, PMVK,
MAP3K11, DVL2, PDSS2, GTF2H1, RAD9B, TSC1, ZNF34, RC3H2, KIAA0753, VCPKMT, CLNS1A, MRPS18A, XPC, COX16, BDP1, PABPC4, MED17, WASH5P, TMEM33, ZNF605, B3GAT3, SINHCAF, NDUFV1, SCARNA2, TM7SF2,
PEX26, ZFYVE1, DBI, ZNF530, FANCC, SNAR-B2, LTO1, ZNF23, SDHB, ANKRD16, ZNF253, P4HA1, POFUT3, ANAPC1, LIG1, TCF12, TIPIN, H2AZ2, ARL8B, DHODH, MRPL33, BBS10, NKAPP1, SEC23IP, RWDD2B,
RPA2, METTL2A, TMEM116, YIPF5, ERCC8, PUM1, ZMYM1, LINC00467, IFT56, C2CD5, CSNK1G3, RFC3, ZNF136, KRR1, NAF1, BCKDK, EIF4A1, ZNF593, POLE, BLM, FOXRED2, JAGN1, TRAM1, MINDY3, FAU,
PIGL, ZNF644, NUDT9, PLLP, WDR31, PGAP2, UBXN7, XYLB, SLC30A10, SNAR-A5, TRMT5, ITPR2, TSEN2, FRG1, MIR1539, CSRNP2, VRK1, RNF113A, TNFSF13, IK, LIMA1, TRA2A, RARS1, RPS10, UBE2A,
MAGOH, ABCG8, CEP83, TMEM129, NUP93, NDUFA1, HNRNPA1L2, RPL36, PPP1R7, SUB1, HSPA2, HDDC3, CEP290, PPIL3, FNBP4, DPH7, DIAPH3, RHEB, SLC25A19, FAM186A, NCOA4, SPCS1, GPATCH4, MED7, DUS2,
OSBP, LINC00313, AAGAB, SNX11, L2HGDH, TXN2, GPHRB, ZNF432, RPL24, GUSBP4, STRADA, ZNF268, METTL18, EFCAB11, SNAR-A9, UBE2V1, PRORSD1P, PPHLN1, SRPRA, PSMC1, CREM, PAPOLG, TRIAP1, RPL36A-HNRNPH2, CD2BP2,
EPS8L3, UBA1, RPS10-NUDT3, PIK3IP1, TMEM161B, SPAG16, UPF2, ATP6V1C1, MUS81, ABHD5, GLB1, ZNF780B, SCLY, TEN1-CDK3, CD68, CENPP, DNAJA2, TMED1, ZNF563, ZBED8L, TAF1C, SNAR-A10, CDC26, RANBP3, PYGO2,
METTL14, RPL30, ARHGAP24, F12, TMPO, TMEM147, TAF1B, OGFOD2, CYP51A1, ALG8, RNF144B, RND1, CNST, COMMD2, TRMT10C, SYS1-DBNDD2, SEMA3G, IFT80, COG8, WSB1, MAPK6, ZNF398, RPP40, COPE, SNU13,
H2BC18, INTS10, BABAM2, PPA2, RRN3, CENPO, AMBP, PARN, ENTPD3-AS1, NOP10, ABT1, HAX1, HMGXB4, NDUFA13, SMYD4, POC1B, ZNF484, TNFAIP1, STK38L, ZC3H13, UBE2B, PIGC, MIR632, PLEKHM3, ARNT,
TMEM140, IER2, IFT46, BCAS2, PRAP1, SURF4, PDE4A, METTL4, ZNF207, RBM7, POLR2M, MIS18A, RGPD8, GCC1, TNFRSF21, UBAP1, OST4, ABHD2, ZNF576, JMJD1C, SRC, ZNF331, GADD45GIP1, CYB5R4, CCP110,
COX17, ZNF805, ZNF426, RSAD1, TMEM179B, ACOT13, MFAP1, OAT, UPP1, NOC3L, COA7, FAHD1, IFT122, TMSB10, PELI1, CCDC121, GGCT, AK9, UEVLD, RANGRF, EIF4G2, MELK, ZNF781, NLE1, MTERF2,
THSD1P1, SPTLC2, CPE, ARMC1, CCDC117, TAF1D, JUP, TSEN15, POLDIP2, DHRS4L1, MRPL3, SIRT6, UBXN2B, LDHA, SETD4, HYCC1, APOF, ATF6B, DIMT1, MRPS27, ANO8, GALT, ZNF148, TOR1AIP2, COPS5,
ATP23, HERPUD2, DSTYK, SF3B5, ZC3HC1, GPR39, HSF2, RPS16, MBTPS2, ZNF562, RANBP6, GOSR2, ZNF622, ZNF286A, WWTR1-AS1, CDCA5, SLC26A1, CENPL, RNF216, FOSL1, DFFA, SNRNP27, VTA1, TEFM, SZT2,
RNF7, GLE1, SLIRP, LSM11, CDC123, GNPAT, ENY2, TUSC2, ZNF628, TTC17, PSMG3-AS1, KRT8, COMTD1, FSIP1, MRPL58, CCDC15, RPS24, SLTM, KIF14, SNAR-A14, ANAPC16, NAPA, GON4L, ZMYND12, MAPKAPK3,
PNPT1, FABP5P3, LSM3, TCHP, SNAR-A1, UQCRH, CSNK1G1, PLD3, TIMMDC1, SF3B2, TROAP, NEIL3, SEPHS2, RPS19, ACADSB, NOA1, AARS2, TOMM7, THUMPD2, STK16, NMD3, IARS1, SMAP1, C1QBP, AFF1,
IFITM2, LRSAM1, HBS1L, RPF2, H2AC16, RPL5, TRMT61B, DTYMK, ZCCHC4, WDFY1, NDUFA9, RNF185, VTRNA1-2, SRRM3, CCDC51, TMBIM6, PTS, M6PR, VDAC3, NUP43, PCSK9, NOP58, ANGEL1, TSFM, CCNG1,
PCMTD1, DDX46, ZSCAN30, SNF8, RAD54B, SNAR-A7, OVCA2, POLE4, BMP4, NEK10, TRPT1, MRPL38, MMAA, FDX2, H2AX, ADSL, PDXDC1, ANKRD34A, CLCN3, HNRNPUL1, PYROXD2, SPEF2, BPNT1, FLAD1, U2AF2,
CNNM3, IFNGR1, SMARCA5, RNFT2, PDIA3, CSNK2A1, SLC38A6, ZNF425, CALM2, ZFP37, EPG5, PLPPR1, TOR1A, HNRNPAB, SRSF4, ZNF569, RPL7, PPCDC, SNAR-A2, MIR3928, CENPH, MRPL20, TIMM9, NR1H2, RPS4Y1,
ASGR1, ATXN7L3B, SMPD2, ZBTB49, RPL26L1, CCDC97, ZNF267, UBALD1, TBC1D7, HAT1, STAG3L2, PREB, TERF2, TATDN3, ZNF707, CDC16, CES3, DMAP1, SNRPA1, MNMIP1, BATF2, TM4SF5, ZFHX2, SUPT5H, RUFY2,
TADA1, THYN1, DIS3L2, FYRD1, FAM114A2, ABCA17P, CEP68, PIGG, RAD52, ZNF256, GHRL, UBE2T, ZNF500, UHRF2, IPO9, OXSM, TEX10, SOCS4, ZNF397, EXOSC2, PTRHD1, RGPD5, CRBN, SPAST, YTHDC1,
NCSTN, ESYT3, ZNF354B, CDC37L1, MED18, VMP1, PPP3CB, SLC13A5, AP4E1, SNRNP40, TMEM87A, RPE, TUBGCP5, POMZP3, A2M, GLTPD2, TRMT1, DDX47, IER5L, RNF130, SNAR-A3, ZNF350, GPATCH3, ZKSCAN8, SNAR-A11,
IRF3, LRRC40, MIR3124, IFT70A, GCAT, GGA2, UGDH, ZNF140, SRP68, STRAP, TTC1, SGO2, SMNDC1, ANKS4B, RTN4IP1, CLEC16A, SELENOK, SKIC3, UMPS, TAB1, ATG4B, CEP126, RBM34, PGBD2, STIL,
COX6B1, ZNF282, API5, FBXO43, USE1, NDUFB3, SKIC8, S100A13, RPLP0, ENOPH1, CLINT1, BCL2L2-PABPN1, MLLT11, NF2, LOH12CR2, COMMD9, FASTK, PPP1R15B, MDM4, VPS33B, SEPTIN7P9, RRP15, LEO1, OTUD3, RPS26,
TYW3, NTAN1, VTRNA1-3, DCTN1, RPL23AP7, PFAS, ZMAT2, SPAG5, POLQ, MOK, RHOT2, TM9SF1, NRM, LTN1, MRPS24, HSPE1, TGDS, TRMT2A, MTR, CAB39L, MTERF1, KIAA1143, RRP8, NEMF, COPS2,
USP45, MON1B, NECAP2, SLC30A5, HM13, CUL2, SNAR-A4, SNX3, NDUFAF1, GANAB, TRIM52, MARVELD2, DYNC2I2, EPHA2, EXOSC6, JUNB, NUDCD3, SKAP2, DNAJC19, ZCCHC9, NGRN, HSPE1-MOB4, COPB1, BBS1, NIP7,
TAF5, KANSL2, C1D, CSTF3, CYP27A1, NAMPT, CWF19L1, FAM13B, CTNNBL1, CP, TPST1, ZW10, XRCC4, FBXW9, RFC4, SNAR-C3, TSNAX-DISC1, PBK, PRPF31, CPSF3, SMG8, LAPTM4A, RPS23, TRAF6, BRMS1,
MRPL16, LRCH3, PRKCSH, EAF1, ESPL1, CARS1, PURPL, UBQLN1, ANKRD46, PPP1CC, TYSND1, MVD, PRPF3, SARDH, SUMF2, STK38, LINC00482, NSMCE4A, PLPBP, OSGIN1, FOXA1, SRPK1, ATP1A1-AS1, TMEM216, LCMT1,
CDC73, KCTD19, PIP4K2C, YKT6, NDUFAF2, RRN3P3, ETFA, CISH, TBC1D19, RPS6KB2, THOC2, AMN1, KIF4A, FASTKD3, RBM26-AS1, VPS11, TSC22D4, FAM185A, AGMAT, IFRD2, MEST, ART5, BTD, SSBP1, POLR1H,
TTR, RPL12, MIR4437, INO80B, FKBP1A, G6PC1, TRAPPC6B, HSCB, NDUFAF4, MRPS25, KIF23, S100PBP, MAGOHB, ZNF252P, NAXD, MRPS33, EARS2, ZNF784, COPS7A, G3BP2, ZNF92, NOLC1, ERCC3, UBR1, AGL,
CEP76, NAA20, PMPCB, CWC15, DCP1A, NSUN5P2, OGG1, LARP4, SETDB1, ANKRD1, CTNNB1, TRADD, SLC35B3, ZCRB1, GNAI3, GPS2, DELE1, GTF2A1, EHD1, GADD45A, RGS5, ITGB3BP, LLPH, PNRC1, PARG,
SCAP, CSNK1D, EDC4, ZBTB3, SASS6, DGUOK, TRMT6, MARCHF5, IKZF3, PYCR2, DBT, TPK1, MRPS31, WDR24, UBR2, CCAR1, METTL2B, INTS12, ZNF799, SNHG7, SYNRG, AQR, MYBBP1A, ZNF10, ABHD10,
DPY19L4, GEN1, SRP9, DHX57, CCDC126, ZNF138, MICU1, SLC33A1, MRPS21, CEP78, NXF1, FARSB, FAM110A, PYROXD1, CDKN2C, ZNF251, GIT2, MARCHF8, BTF3, KLHL20, RNASEH2A, GFM1, DUSP10, RPS20, METTL15,
NDUFA2, RNF8, ZBED11, NOL3, SLC27A5, RFT1, MCL1, SEM1, OTUD7B, ELMOD2, UBE3D, ALDH4A1, AFG3L1P, MBD2, MFAP3, NOL8, CALM1, RPS15, TTPAL, EXOC7, EXD3, CYTOR, ZNF599, RPL35A, NOP14,
GUSBP1, GADD45B, APOC2, PGAM1, SLC25A3, PHYH, YWHAZ, PPP1R3C, SDAD1, RABL2B, NARS1, CEP57L1, FKBP1A-SDCBP2, TAF12, AP1AR, MZT1, DDIT3, STOML2, ZNF322, PLEKHF2, MRM2, ADPGK, CTU2, FANCG, RFC2,
USP39, STYXL1, QTRT1, NR1I3, SLC35B4, ZNF443, COXFA4, IPPK, BUD13, VMA12, FAM149B1, ECD, SNAR-B1, LYAR, HSD17B12, CELF1, GPSM2, CPSF4, ATPAF2, GTF2A2, FH, NFXL1, ZNF767P, NKIRAS2, KBTBD6,
TENT2, GPX3, FBXW2, POLR2J3, RSL24D1, MSH2, EPB41L5, MGAT2, PILRB, DDX19A, MTRR, SUMF1, RPL41, PART1, PRKAG1, VAC14, SCO1, MRM3, SYTL1, EXO5, TMEM126A, ARL2BP, GRPEL2, AGK, DCTN3,
VPS50, MUL1, CYB5R5, HIF1AN, FIG4, ARPP19, ELAC1, PDCL, CCDC43, MFN1, CHURC1-FNTB, SPA17, CDC42, FBXO34, NSUN6, TBCE, SNIP1, ZDHHC4, SNRPD1, ATP5MG, HAGH, ZNF44, SLC35A1, EXD2, RECQL,
FASTKD4, PCID2, STX18-AS1, BRIP1, SRSF11, POLR3A, RHOA, KIF18A, ZNF333, ALDOA, ALKBH2, YIPF3, STAG3L3, FBXO24, PEMT, CENPK, R3HCC1, GUSB, MRPL40, HARS2, TARS1, OMA1, MRPL52, CENPC, NGLY1,
PIGT, TTC33, ACAD9, TTC27, OSGEP, ELOVL6, KDM5A, SECISBP2L, DLST, VIL1, RRS1, AZGP1, SAR1B, HLTF, PSPC1, ZNF615, METTL6, EPM2AIP1, PRKRIP1, SOD1, RPL14, ARFIP1, NOM1, PSMD4, GEMIN5,
ZNF573, IFI35, SKA3, KDM5B, RPS6, STX12, MIR1908, ANKRD13C-DT, DRG1, LUC7L3, ZSCAN16, GMFB, DCUN1D5, ZNF107, FAF1, MIGA1, PARL, FBXO5, B3GNT9, STAG3L4, ZNF205, KIF2C, CENPE, PRDX2, ZNF300,
PCYT1A, ZSCAN12, RAB14, PCLAF, ZNF230, GLOD4, MRPS2, ELP4, DNTTIP1, TSNAX, TBC1D22B, C1RL, TMEM79, COQ4, VAMP1, RPL39, TEN1, ARL17A, DCDC1, CLCN4, COIL, NME1, SNAR-A13, TMEM184C, RPF1,
IBA57, RP2, SERP1, SNAR-A8, RIDA, TFG, URM1, BOLA3-DT, ERCC5, APOOL, DNM1L, FUCA1, DRC8, SPAG8, PRP4K, ZNF121, PSMB7, MFN2, FKBP2, EIF2B3, RBMS1, NDUFB7, NCAPG2, RAB3GAP2, ABCD1,
NUFIP1, MAPK1IP1L, KAT2A, PRCP, AFG1L, TOP3B, TTK, CCT8, ABCA5, GTSE1, POLD3, KIAA1191, CCND1, SLC25A39, NCAPH2, PRPF18, METTL5, UBE2Q2P2, YME1L1, TBCB, ENOSF1, USP18, PLRG1, CPSF2, SAYSD1,
NAA25, VTN, RBBP9, SGF29, CPEB3, KLHDC4, CENPW, GORAB, CEP164, MID1IP1, TAF13, DLD

Experiment (factor, cell type, genome): MYBL2 HEPG2 HG19
